# PMC6718408-41467 2019 11884 MOESM9 ESM.xlsx-YAP1 RELA DEGs Mice human-Human Gene RELA

Organism: Homo sapiens
Source: Enrichr library Rummagene transcription factors
Set type: gene sets mined from supplementary tables of open-access papers
Resource: https://rummagene.com/

Genes (366):
TNK2, CAST, KIAA2013, TRIB2, GABRB1, CD82, LOXL4, PIK3R1, VPS13A, PDGFRB, H4C15, LHX2, NEXN, TTYH1, COL8A2, FGFRL1, TIPE1, DLC1, RBM20, ASTN1, H4C16, CA11, FZD5, TGFB2, TPM1,
NTF3, MACF1, RNF114, CLIP1, SLC6A11, SLC49A4, H4C6, COL1A1, SGPP2, H4C2, CABP7, ARPC1B, CCN1, KRT18, IRS2, BBS4, SLIT3, EGFL7, SEMA7A, STOX2, NUDT21, AK1, ARHGDIA, NCAN, FHL1,
NRXN1, TSPAN33, NRG1, SPRY1, OAZ2, WSCD1, DDB2, PTN, SPATA6, JPH2, DRAXIN, ELN, ELOVL7, FAM167A, DOC2B, ZNF462, PKHD1, ANKRD37, ANXA3, RAB13, CSPG5, SCARA3, RETREG1, CPEB1, ITPK1,
IQGAP2, VWA1, DENND1B, ABCB1, DUSP14, PHYHIPL, SHROOM3, ATP2B2, CLEC5A, CKAP4, CLDN5, FLRT1, VASN, CCND1, PLCB1, NEDD4L, AHNAK, SEPTIN11, H4C13, DPYSL4, CDH22, SACK1D, SEMA4F, SEC63, CCN2,
DDX54, SAPCD2, OTUD4, TRMT10A, LRATD1, DIO2, CNIH4, PRSS23, BMPR1B, CACNA2D2, JAM2, GPHN, KIF1B, MYH11, NUAK2, TLE1, VASH1, CRYAB, RAB11FIP4, EPHB2, ME3, TMEM132C, APBA2, GPR146, EMP1,
SRPK3, TSPAN15, FREM2, SLC38A5, LHX9, TMEM255A, DTX1, CAMK2N1, CA2, TBX3, CLDN10, SLK, PRR5L, TBX1, LRRC17, VAPB, KLF12, HDLBP, LAMA2, KIF26A, CITED2, AJUBA, RPRM, STMN4, MTARC1,
ABLIM1, SDF4, MYOF, ANKRD1, GDF10, PIP5K1B, CKB, H4C14, UTRN, TEX15, THSD7A, HOMER2, DLK1, PSD2, S100A10, MARCHF3, LIMK2, DGKK, PDE8B, CUX2, KCTD9, ARHGEF3, PCSK5, ADCYAP1R1, CSNK2A2,
LEF1, RRAS2, MPDU1, KRT7, FAM171B, SH3BP5, AIM2, NOG, NCS1, SEMA3A, DCX, DDAH1, CROCC, ACTN1, PTPRS, H4C1, PRRG1, SPTBN1, AXIN2, ACTC1, KIAA0408, PALLD, MYO1E, DMXL1, FBXL7,
LSAMP, ABHD15, TNFSF10, ECSCR, CBX6, PDZRN4, SPATS2L, INKA2, PTPN14, STK35, NINL, ITGA9, COL18A1, RORB, PLEKHA7, KLHDC8A, VAT1, JUND, DAPK1, CNTF, ARL5A, RIMS3, RAB33A, KRT80, PLEC,
CLSTN2, CHRFAM7A, ADAMTS9, ASCL1, HERC6, ZNF536, CLN8, PKP2, MAPT, CLEC14A, NLN, ABHD16A, GLI2, PARP14, B3GALT1, IGF2BP3, H4C12, PARD6B, TPM2, GPR155, NRCAM, CLU, CLDN1, OLFM1, CFAP410,
TJP2, GSN, FLNB, LYSMD2, TMEM139, SPTAN1, LIPG, UNC5A, LMO1, H4C4, SYNPO2, C5AR1, WWC2, SPHK1, MFAP2, PYCR1, COL9A3, SCG3, SLC12A2, EPN2, ANXA11, SAMD4A, KALRN, PAWR, MAPK8IP1,
TXNIP, CCND3, BANK1, HSPA12A, PLEKHG5, CSGALNACT1, SH3BP4, HMX1, CASP1, TXNRD3, PPP1R13L, TCF4, PPFIBP1, PIK3R3, INPP4B, STRN, EPS8L2, INTS6, ELAVL1, CYP4F3, CDKL1, ISOC1, DDIT4, H4C11, FLYWCH2,
MAN1A1, MYADM, KIAA1217, CLTRN, GABRA3, SDC1, GPR39, EPAS1, SLC4A4, PLXDC1, IRF6, H4C3, GALNT3, CAPG, POLR2B, KLF5, GCH1, ADAMTS2, NPR3, NOTUM, SOX5, FEZ1, BCAR3, LIMCH1, DRP2,
CHRNA7, NRXN2, MPPED2, PERP, SLC1A3, INHBA, LFNG, EFNA2, DBI, ABTB2, GPCPD1, ZIC2, H4C9, B3GNT5, SVEP1, ZFPM2, LIX1, MDK, IRS1, RAP1GAP, PLXNA1, ITM2A, ZNF423, GIMAP8, SMOX,
PARD3, MAFG, CRYM, H4C5, H4C8, KCNA2, COL3A1, MYCBP2, FOXP1, BCL9L, EYA4, SRPK2, ST6GALNAC3, ENAH, TREX1, DSEL

Study: PMC6718408
